# PMC3631769-srep01689-s2.xls-S04 Venn NBS comparisions-HER2 ERBB2

Organism: Homo sapiens
Source: Enrichr library Rummagene kinases
Set type: gene sets mined from supplementary tables of open-access papers
Resource: https://rummagene.com/

Genes (114):
ACAD9, ADGRB1, AGO3, ALAD, ASNS, ASXL1, ATP9B, ATXN1, AURKB, BOC, CCNK, CDCA2, CNOT6, CNTFR, CPSF3, CPSF7, CROCC, CTBP2, DIP2A, DRC11, EEIG1, ELN, EMID1, EMSY, FAM117B,
FGD3, FHIP1A, FHL3, FLCN, GLMP, HAGH, HAUS8, HERPUD2, HGSNAT, ITCH, KIAA1217, KIT, KNSTRN, LAD1, LARGE1, LGALS7, LGALS7B, LHPP, LIMK1, LY75, LY75-CD302, MAPK11, MAPK9, MAVS, ME3,
MED24, MMRN1, MNMIP1, MPRIP, MRE11, MRS2, MYSM1, NCAPD2, NCBP1, NLK, NUBPL, ODF2L, PALS1, PARP2, PLK3, POLG, PPP1R12B, PPP3CB, PTCD3, RAB3IP, RASEF, RASSF5, RBFOX2, RBM11, RICTOR,
RPLP0, RPLP0P6, RPS5, RPSA, RPSA2, RPTOR, SCAPER, SEMA6C, SLC6A9, SMG5, SMURF2, SNRPN, SNURF, STING1, STK11IP, SUPT20H, SUV39H2, SYTL1, TAF1C, TAF1D, TCERG1, TCP11L2, TCTN2, TDRD3, TESC,
TMEM45B, TRMT1, UBN2, UEVLD, ULBP1, ULBP2, ULBP3, VIRMA, WIPI2, ZER1, ZNF266, ZNF561, ZNF562, ZSWIM7

Study: PMC3631769
